# Glycosphingolipid metabolism

Organism: Rattus norvegicus
Source: Reactome, Enrichment Map gene sets
Note: members projected from human orthologs

Genes (55):
A4galt, Arsa, Arsb, Arsg, Arsi, Arsj, Arsk, Arsl, Asah1, Asah2, B3galnt1, B3galt4, B3gnt5, B4galnt1, B4galt5, B4galt6, Cerk, Ctsa, Enpp7, Fut1, Fut2, Gal3st1, Galc, Gba1, Gba2,
Gba3, Gla, Glb1, Glb1l, Glb1l2, Glb1l3, Gm2a, Hexa, Hexb, M6pr, Neu1, Neu2, Neu3, Neu4, Psap, Smpd1, Smpd2, Smpd3, Smpd4, St3gal2, St3gal3, St3gal5, St6galnac5, St6galnac6, St8sia5,
Sts, Sumf1, Sumf2, Ugcg, Ugt8

Identifier: 10186027
